microRNA set: positive regulation of fatty acid metabolic process
Species: Homo sapiens
Database: miEAA, miRPathDB GO Biological process mature

microRNAs (5):
hsa-miR-126-3p hsa-miR-130a-3p hsa-miR-130b-3p hsa-miR-27a-5p hsa-miR-33a-5p
